# multicystic kidney dysplasia

Organism: Homo sapiens
Source: Harmonizome dataset HPO Gene-Disease Associations
Set type: phenotype
Association: gene-phenotype associations by mapping disease genes to disease phenotypes
Measurement: association by data aggregation

Multicystic dysplasia of the kidney is characterized by multiple cysts of varying size in the kidney and the absence of a normal pelvocaliceal system. The condition is associated with ureteral or ureteropelvic atresia, and the affected kidney is nonfunctional. (Human Phenotype Ontology, HP_0000003)

Genes (101):
ACTG2, AMER1, ARL6, ARVCF, B3GLCT, B9D1, B9D2, BBIP1, BBS1, BBS10, BBS12, BBS2, BBS4, BBS5, BBS7, BBS9, BUB1, BUB1B, BUB3, CC2D2A, CD96, CEP164, CEP290, CEP57, CHRM3,
COMT, CPT2, DHCR7, ESCO2, EYA1, FRAS1, FREM2, GATA3, GLI3, GP1BB, GPC3, GPC4, GRIP1, HDAC4, HDAC8, HIRA, HNF1B, HOXD13, IFT27, INPP5E, INVS, IQCB1, KAT6B, LHX1, LZTFL1,
MBTPS2, MKKS, MKS1, NIPBL, NPHP1, NPHP3, NPHP4, NPHS1, OFD1, PAX2, PEX1, PEX10, PEX11B, PEX12, PEX13, PEX14, PEX16, PEX19, PEX2, PEX26, PEX3, PEX5, PEX6, PIEZO2, PORCN,
RAB40AL, RAD21, ROR2, RPGRIP1, RPGRIP1L, SALL1, SDCCAG8, SIX1, SIX5, SMC1A, SMC3, TBX1, TCTN2, TFAP2A, TMEM216, TMEM231, TMEM67, TRIM32, TSC1, TSC2, TTC8, UFD1, VHL, WDPCP, WNT3,
WNT5A

Link: http://compbio.charite.de/hpoweb/showterm?id=HP:0000003
